Set: DNASE2B
Species: Homo sapiens
Database: Enrichr library BioPlex 2017
Set type: proteins that physically interact with the named protein or belong to its complex
Resource: http://bioplex.hms.harvard.edu/

Genes (21):
- ADGRV1 (adhesion G protein-coupled receptor V1)
- AMD1 (adenosylmethionine decarboxylase 1)
- ARSA (arylsulfatase A)
- CERCAM (cerebral endothelial cell adhesion molecule)
- FSTL1 (follistatin like 1)
- GALNS (galactosamine (N-acetyl)-6-sulfatase)
- IL17RA (interleukin 17 receptor A)
- NAGLU (N-acetyl-alpha-glucosaminidase)
- POFUT4 (protein O-fucosyltransferase 4)
- PON2 (paraoxonase 2)
- PPP2R5D (protein phosphatase 2 regulatory subunit B'delta)
- PPP2R5E (protein phosphatase 2 regulatory subunit B'epsilon)
- SUCO (SUN domain containing ossification factor)
- TMEM132A (transmembrane protein 132A)
- TOR3A (torsin family 3 member A)
- TRAPPC2 (trafficking protein particle complex subunit 2)
- TUBA4A (tubulin alpha 4a)
- TUBB3 (tubulin beta 3 class III)
- TXNDC16 (thioredoxin domain containing 16)
- WIPI1 (WD repeat domain, phosphoinositide interacting 1)
- YTHDF1 (YTH N6-methyladenosine RNA binding protein F1)
